# rRNA small subunit aminocarboxypropyltransferase activity

Organism: Xenopus laevis
Source: Gene Ontology annotations
Aspect: molecular function
Evidence codes: IEA electronic annotation

Catalysis of the reaction: N1-methylpseudouridine in small subunit rRNA + S-adenosyl-L-methionine = H+ + N1-methyl-N3-[(3S)-3-amino-3-carboxypropyl]pseudouridine in small subunit rRNA + S-methyl-5'-thioadenosine.

Genes annotated directly (1):
- tsr3.L (TSR3, 20S rRNA accumulation, homolog (S. cerevisiae) L homeolog): enables, IEA

Identifier: GO:0106388
Parent terms: is a transferase activity, transferring alkyl or aryl (other than methyl) groups; is a catalytic activity, acting on a rRNA
